# abnormal perichondrium morphology

Organism: Mus musculus
Source: Mouse Genome Informatics, Mammalian Phenotype annotations of single-gene genotypes

any structural anomaly of the fibrous connective tissue that surrounds all non-joint end cartilage

Genes whose perturbation gives this phenotype (2):
- Flnb (filamin, beta): Flnb<tm1Vshn>/Flnb<tm1Vshn> PMID:17510210
- Smpd3 (sphingomyelin phosphodiesterase 3, neutral): Smpd3<fro>/Smpd3<fro> PMID:8456819

Further genes annotated to more specific terms (1):
- Chst11 (carbohydrate sulfotransferase 11)

Identifier: MP:0006322
Parent terms: is a abnormal skeleton morphology
Child terms with annotated genes: abnormal perichondrial ossification (1)
